Organism: Mus musculus
Source: miEAA, TransmiR Transcription factors precursor

microRNAs (2):
- mmu-mir-137
- mmu-mir-7b

microRNA set: Pax3
